# ttyh1

Organism: Homo sapiens
Source: Harmonizome dataset GeneRIF Biological Term Annotations
Set type: biological term
Association: gene-biological term associations from literature-supported statements describing functions of genes
Measurement: association by literature curation

tweety family member 1. This gene encodes a member of the tweety family of proteins. Members of this family function as chloride anion channels. The encoded protein functions as a calcium(2+)-independent, volume-sensitive large conductance chloride(-) channel. Three transcript variants encoding distinct isoforms have been identified for this gene. [provided by RefSeq, Jan 2011] (NCBI Entrez Gene Database, 57348)

Genes (2):
- TTYH1 (tweety family member 1)
- DNMT3B (DNA methyltransferase 3 beta)
